Organism: Homo sapiens
Source: Enrichr library DepMap CRISPR GeneDependency CellLines 2023
Set type: genes whose CRISPR knockout reduces the fitness of a cancer cell line
Resource: https://depmap.org/

Genes (439):
NACA2 MRPS17 PRDM10 HNRNPA3 WASHC2C RARS2 NDUFV2 CNN2 SMS COX5B FAM50A TSPYL5 C1D HMBS NUTM2A C1orf122 CEPT1 NDUFB4 SPAG5 PRUNE1 GFM1 PEX6 SPATA31A7 MRPL17 MTERF3
SNRNP48 ALX3 NDUFA1 NDUFAF3 FARS2 DNAJC19 KCNA10 UFL1 NDUFAF4 CARM1 GART CNOT9 MRPL54 VPS16 PALB2 TTC14 NME6 ACOX1 MRPS7 HAPSTR1 XRCC2 EIF4H GOLGA8R UTP14A AHCYL1
MRE11 CDC50A GPATCH1 TMSB10 APH1A HUS1 TRMT61A INTS10 ADAT3 NSUN4 RPIA NDUFA9 DHX30 DLD COQ5 GRSF1 SFTA2 IL17D SCO1 FBLIM1 NRBF2 RAB18 CDC25A GLRX5 TNPO1
GSTM2 BRI3 TEDC1 DNLZ DSTN MRPL58 RHOC CARS2 KCND3 KMT2B NDUFB2 MTFMT NDUFA13 MRPL46 SDHAF2 CYB5B UQCR10 ATP5ME ATIC SREBF1 PRR22 MRPL9 MRPS31 DLST PEX1
FAM91A1 TRMT10C UBIAD1 NDUFA6 ATPAF2 MRPL15 MRPL3 YME1L1 NDUFS3 TWNK LIPT1 METTL17 COA3 SCAF4 CACYBP C1QBP COX11 PSMG1 OR5AU1 HNRNPA1 SETDB1 OR4C46 NDUFV1 LARS2 LRRC37A2
BAP1 MRPL14 COX6C FASTKD4 CDS2 KRAS HARS2 NDUFA2 CPOX PSRC1 NDUFB11 LLPH MRPL11 NDUFB5 CUL2 EMC4 FOXRED1 HIGD2A RPRD1B BET1 IBA57 CXXC1 VEZT MRPL16 TAF13
KHSRP ICE2 NAA35 TUBD1 MDC1 KGD4 RTRAF TMEM11 MRPL47 AKR7A3 UQCC3 USE1 TIMMDC1 EHMT2 SCO2 TSEN34 PARS2 MRPL28 MBTPS2 TFB1M NDUFA8 MRPL24 RNASEH2A COX18 CYC1
MRPS25 MMGT1 SYNE4 DMAC2 IFITM2 MRM2 MIPEP JAZF1 CAMKK2 ZFX GMNN PAX8 LGALS9 COQ7 COX10 ERAL1 HNRNPA1L2 RPRD2 ATP5PF HSD17B10 TUBE1 PREPL IMMT COXFA4 AIFM1
DDX28 CTC1 AARS2 AK2 COA6 RTTN SLIRP SDHA NDUFB8 MTIF3 WDR4 POLG2 MICOS13 NDUFA3 NFU1 RNF168 INTS15 MRPL51 PET117 IPPK ATP5PO KEAP1 MRPS33 MRPL19 ATP2B1
TAFAZZIN LEO1 SFR1 PHF12 SLC25A26 GZMH PDSS1 PYURF ANTXRL SMARCA4 RBFA MRPL1 UQCRB CDIN1 FAF2 LCMT1 CTDNEP1 PTDSS1 MRPS30 HSPA14 POLR1G IDH3A C3orf38 NARS2 NPEPPS
MRPS27 TAF1D MTRF1L NDUFS7 NUSAP1 GCSH PPP1R1A MIX23 HSD17B4 MTG1 RTN4IP1 MT2A NDUFS2 CLUH MRPL2 NDUFAF5 KDSR VPS4A UQCRQ PUM1 TMEM242 MRPS18B COX19 DPY30 COASY
MRM3 SLC31A1 TWF1 MRPL18 RBM12 PPA2 EPS8L3 C18ORF21 PNISR GGTLC1 GTPBP8 ATXN10 GFM2 MAPRE1 POM121 TXN2 EXOC4 MRPL50 ALAD HSD17B12 KLF7 TACC3 MTIF2 SLC25A5 SNRPA
STN1 NUBPL EMC1 COA5 GNPNAT1 DARS2 STARD7 DPH6 PFAS BCS1L MICOS10 ZBTB7A RNASEH2C NDUFA10 DROSHA MPHOSPH8 OVGP1 KRTAP19-3 CEP85 PRCC LIN54 MTO1 SLC25A51 GATC MRPS6
MAP2K7 PGM3 COA7 PARN MRPL13 RCC1L THRAP3 EMC2 CWC25 ADSS2 HSD3B1 BRD7 MIMS1 TXNDC9 GATB MTRF1 SHISA5 POLG ESRRA MRPL23 NXT1 IMPDH2 FAM219A ABRAXAS1 SSBP1
YEATS2 MECR ZNHIT1 NDUFC1 PRORP TEN1 DRG1 FIS1 CEP131 SETD2 ACAD9 OR6C6 MRPS26 NDUFB6 MRPS2 AURKAIP1 MTERF4 NDUFS1 COX4I1 MRPL12 BPNT1 SPRING1 WARS2 HADHA MRPS9
NDUFAF6 OR4N2 FPGS AMBRA1 COX6B1 PPOX TIMM17A PTBP1 MRPL48 TRUB2 DCPS MRPS18C METTL1 TEFM NAF1 CHCHD3 VPS37C CDCA3 LIAS TRIT1 NDUFAF7 MRPL20 KIF2C MRPS15 OXSM
C16orf86 GTF2I CNOT7 PARL FBXL18 PITRM1 SDHB PRB2 GTPBP10 THOC6 XAGE3 FASTKD5 HCCS ISCA1 PDCL3 UGP2 ARID2 OR51I2 SDHAF1 AQP7 ZFP36L1 MRPS28 ORC3 SYPL2 PTCD1
RPUSD4 VTI1B ITGAV COX14 C9orf78 SLC6A8 RAD51B MPV17L2 EARS2 OR7G1 ATP5MG NDUFA5 INTS14 KIF18B

Gene set: HEC-50B
